Organism: Mus musculus
Source: Gene Ontology annotations
Aspect: biological process
Evidence codes: ISO sequence orthology

Genes annotated directly (2):
- Cftr (CF transmembrane conductance regulator): involved in, ISO
- Gja1 (gap junction protein, alpha 1): involved in, ISO

GO term: positive regulation of establishment of Sertoli cell barrier
Any process that activates or increases the frequency, rate or extent of establishment of Sertoli cell barrier.
Identifier: GO:1904446
Synonyms: positive regulation of establishment of blood-testis barrier; positive regulation of establishment of BTB; positive regulation of establishment of SCB; up regulation of establishment of blood-testis barrier; up regulation of establishment of BTB; up regulation of establishment of SCB
Parent terms: is a positive regulation of cell development; is a regulation of establishment of Sertoli cell barrier; is a positive regulation of reproductive process
Regulates: positively regulates establishment of Sertoli cell barrier
